# positive regulation of hippo signaling

Organism: Mus musculus
Source: Gene Ontology annotations
Aspect: biological process
Evidence codes: IBA biological aspect of ancestor; IDA direct assay; IEA electronic annotation; IMP mutant phenotype; ISO sequence orthology; ISS sequence or structural similarity

Any process that activates or increases the frequency, rate or extent of hippo signaling.

Genes annotated directly (11):
- Aars1 (alanyl-tRNA synthetase 1): involved in, ISS; IEA; ISO
- Arrdc3 (arrestin domain containing 3): involved in, IEA; ISO
- Coro7 (coronin 7): involved in, IBA; IEA; ISO
- Dlg5 (discs large MAGUK scaffold protein 5): involved in, ISS; IEA; ISO
- Map4k4 (mitogen-activated protein kinase kinase kinase kinase 4): involved in, ISO
- Prpf4b (pre-mRNA processing factor 4B): involved in, IEA; ISO
- Sfn (stratifin): involved in, IDA PMID:25668240; IDA PMID:32369015
- Sox11 (SRY (sex determining region Y)-box 11): involved in, IMP PMID:20596238
- Tial1 (Tia1 cytotoxic granule-associated RNA binding protein-like 1): involved in, ISO
- Ywhab (tyrosine 3-monooxygenase/tryptophan 5-monooxygenase activation protein, beta polypeptide): involved in, ISO
- Ywhae (tyrosine 3-monooxygenase/tryptophan 5-monooxygenase activation protein, epsilon polypeptide): involved in, IEA; ISO

Genes annotated directly: involved in, IBA (5):
- Frmd6 (FERM domain containing 6)
- Iqschfp (Iqcj and Schip1 fusion protein)
- Ptpn14 (protein tyrosine phosphatase, non-receptor type 14)
- Ptpn21 (protein tyrosine phosphatase, non-receptor type 21)
- Schip1 (schwannomin interacting protein 1)

Genes annotated directly: acts upstream of or within, ISO (8):
- Kpna4 (karyopherin subunit alpha 4)
- Kpnb1 (karyopherin subunit beta 1)
- Lats1 (large tumor suppressor)
- Lats2 (large tumor suppressor 2)
- Sav1 (salvador family WW domain containing 1)
- Stk3 (serine/threonine kinase 3)
- Stk4 (serine/threonine kinase 4)
- Wwc1 (WW, C2 and coiled-coil domain containing 1)

Identifier: GO:0035332
Synonyms: positive regulation of hippo signaling pathway
Parent terms: is a regulation of hippo signaling; is a positive regulation of intracellular signal transduction
Regulates: positively regulates hippo signaling
